Organism: Danio rerio
Source: Gene Ontology annotations
Aspect: biological process
Evidence codes: ISS sequence or structural similarity

Genes annotated directly (2):
- oma1 (OMA1 zinc metallopeptidase): involved in, ISS
- atf4a (activating transcription factor 4a): involved in, ISS

Further genes annotated to more specific terms (2):
- impact (impact RWD domain protein)
- rpap2 (RNA polymerase II associated protein 2)

GO term: integrated stress response signaling
The series of molecular signals generated in response to diverse stress stimuli required to restore cellular homeostasis. The core event in this pathway is the phosphorylation of eIF2 alpha by one of four members of the eIF2a kinase family (EIF2AK1/HRI, EIF2AK2/PKR, EIF2AK3/PERK and EIF2AK4/GCN2), which leads to a decrease in global protein synthesis and the induction of selected genes, including the transcription factor ATF4, that together promote cellular recovery.
Identifier: GO:0140467
Parent terms: is a cellular response to stress; is a intracellular signaling cassette
Child terms with annotated genes: PERK-mediated unfolded protein response (2); HRI-mediated signaling (2); GCN2-mediated signaling (1)
